Gene set: aspartic-type endopeptidase activity (GO:0004190)
Species: Caenorhabditis elegans
Database: WormEnrichr library GO Molecular Function 2018
Set type: genes annotated to a Gene Ontology molecular function

Genes (21):
- asp-5 (Peptidase A1 domain-containing protein)
- asp-8 (Peptidase A1 domain-containing protein)
- asp-16 (Peptidase A1 domain-containing protein)
- asp-12 (Peptidase A1 domain-containing protein)
- asp-14 (Peptidase A1 domain-containing protein)
- asp-4 (Aspartic protease 4)
- imp-3 (IntraMembrane Protease (IMPAS) family)
- asp-15 (Peptidase A1 domain-containing protein)
- asp-6 (Aspartic protease 6)
- imp-2 (Intramembrane protease 2)
- asp-9 (Peptidase A1 domain-containing protein)
- asp-19 (Peptidase A1 domain-containing protein)
- asp-3 (Aspartic protease 3)
- imp-1 (IntraMembrane Protease (IMPAS) family)
- hrg-7 (Aspartic protease 10)
- asp-17 (Aspartic protease 17)
- asp-1 (Aspartic protease 1)
- asp-7 (Peptidase A1 domain-containing protein)
- asp-13 (Peptidase A1 domain-containing protein)
- asp-18 (Peptidase A1 domain-containing protein)
- asp-2 (Peptidase A1 domain-containing protein)
